increased immunoglobulin level
Mus musculus (genes given as human orthologs), Harmonizome dataset MPO Gene-Phenotype Associations

An increased level of gamma globulin (immunoglobulin) in the blood. (Human Phenotype Ontology, HP_0010702)

Link: http://www.informatics.jax.org/searches/Phat.cgi?id=MP:0002461
Set type: phenotype
Association: gene-phenotype associations from phenotyping studies of knockout mice
Measurement: association by various assays depending on phenotype

Genes (230):
ADCY9 AICDA AMPD3 APOE ASH1L AVPR1A B2M B3GNT5 BACH2 BANK1 BBS4 BBX BCL2L11 BHLHE40 BIRC3 BMF BTK BTLA C1QTNF3 CABIN1 CACNB4 CARD11 CCDC171 CCL13 CCR1
CCR2 CCR4 CCR5 CCR6 CCR7 CD1D CD22 CD274 CD28 CD40 CD69 CD72 CD79A CD79B CD81 CDKN1A CEBPB CH25H CHRNA4 CHRNB2 CIITA CLK1 CR2 CTSE CXCR2
CXCR4 CYLD DEF6 DKK3 DLK1 DSG3 DSG4 DUSP4 EFS ESR1 FAS FASLG FCER1G FCER2 FCGR1A FCGR2B FCMR FCRLA FCRLB FKBP11 FLG FLT3LG FOXP3 FYN GABPB2
GADD45A GAP43 GAPT GNAI2 GPR132 HEXB HLA-DOA HLA-DQB1 HMGN5 HR HRH1 HSD17B11 ICOS IFITM1 IFNG IGHD IGHG1 IGHM IKZF3 IL10 IL10RA IL13 IL13RA1 IL13RA2 IL17F
IL2 IL21 IL21R IL25 IL2RA IL2RB IL31RA IL4 IL4R IL6 IL6ST INCA1 INPP5D IRF8 ITGB2 ITGB3 ITK JAK1 JCHAIN LAMA2 LAT LAX1 LCK LCP2 LGALS3
LPAR2 LTA LTB LY86 LYN MAN2A1 MAP3K8 MAP4K5 MAVS MIR150 MMP9 MTA3 MYD88 MYSM1 NEDD4 NFATC1 NFATC2 NFE2L2 NFKB1 NFKB2 NFKBIA NFKBIE NFKBIZ NHEJ1 NIPAL3
NLRP6 NOS2 NPY1R OTUD7B PDCD1 PDCD1LG2 PIGR PIK3C2A PKN1 PLCL2 POLB POU2AF1 PPARG PPIA PRAP1 PRKAB1 PRKCD PSTPIP2 PTGS2 PTPN22 PTPN6 PTPRC PYCARD RABGEF1 RASGRP1
RASSF5 RC3H1 REG3G REL RELB RETNLB RGS1 RGS13 RHOG RNF128 RO60 RORA RUNX3 SAMSN1 SCARF1 SELP SEMA4B SH2B2 SH2D1A SHARPIN SIAE SIGLEC10 SIRT1 SNX5 SPI1
SPIB SPTA1 STAT1 STAT6 SYK TANK TBC1D10C TBK1 TCIRG1 TIMD4 TLR8 TMEM79 TNF TNFRSF13B TNFRSF21 TNFRSF9 TNFSF10 TNFSF13 TNIP1 TRAF3IP2 TREX1 TYROBP UNC93B1 UNG UXS1
WAS WIPF1 ZAP70 ZC3H12A ZNF318
